# RNF135

Organism: Homo sapiens
Source: Harmonizome dataset Pathway Commons Protein-Protein Interactions
Set type: interacting protein
Association: protein-protein associations from low-throughput or high-throughput protein-protein interaction data
Measurement: association by data aggregation

ring finger protein 135. The protein encoded by this gene contains a RING finger domain, a motif present in a variety of functionally distinct proteins and known to be involved in protein-protein and protein-DNA interactions. This gene is located in a chromosomal region known to be frequently deleted in patients with neurofibromatosis. Alternatively spliced transcript variants encoding distinct isoforms have been reported. [provided by RefSeq, Jul 2008] (NCBI Entrez Gene Database, 84282)

Genes (14):
CASP10, IRF3, NLRC5, PLAAT4, IKBKG, IKBKB, UBD, CHUK, NLRX1, OTUD5, UBE2D2, CASP8, RIGI, IRF7

Link: http://www.ncbi.nlm.nih.gov/gene/84282
